Organism: Drosophila melanogaster
Source: FlyEnrichr library GO Biological Process 2018
Set type: genes annotated to a Gene Ontology biological process

Genes (52):
- Acf (ATP-dependent chromatin assembly factor large subunit)
- Als2 (Amyotrophic lateral sclerosis 2)
- ArfGAP1 (ADP-ribosylation factor GTPase activating protein 1)
- ArfGAP3 (ADP-ribosylation factor GTPase activating protein 3)
- Asap (ArfGAP with SH3 domain, ankyrin repeat and PH domain)
- brun (brunelleschi)
- C3G (C3G guanyl-nucleotide exchange factor)
- CenB1A (Centaurin beta 1A)
- CenG1A (Centaurin gamma 1A)
- CG16896 (uncharacterized protein)
- CG1695 (uncharacterized protein)
- CG17883 (uncharacterized protein)
- CG4041 (uncharacterized protein)
- CG42795 (uncharacterized protein)
- CG5916 (uncharacterized protein)
- CG7742 (uncharacterized protein)
- CG8155 (uncharacterized protein)
- CG8243 (uncharacterized protein)
- Crk (Crk oncogene)
- drongo (drongo)
- ens (ensconsin)
- Evi5 (Ecotropic viral integration site 5)
- GAPcenA (GTPase activating protein and centrosome-associated)
- GAPsec (GTPase activating protein, SECIS-dependent read-through)
- garz (gartenzwerg)
- Git (G protein-coupled receptor kinase interacting ArfGAP)
- Ocrl (Oculocerebrorenal syndrome of Lowe)
- Pax (Paxillin)
- pbl (pebble)
- PlexA (Plexin A)
- PlexB (Plexin B)
- plx (pollux)
- Pu (Punch)
- Rab3-GAP (Rab3 GTPase activating protein)
- RhoGAP15B (Rho GTPase activating protein at 15B)
- RhoGAP16F (Rho GTPase activating protein at 16F)
- RhoGAP18B (Rho GTPase activating protein at 18B)
- RhoGAP19D (Rho GTPase activating protein at 19D)
- RhoGAP5A (Rho GTPase activating protein at 5A)
- RN-tre (Related to the N terminus of tre oncogene)
- SIDL (Shal Interactor of Di-Leucine Motif)
- sif (still life)
- sky (skywalker)
- tbc (trabuco)
- Tbc1d15-17 (TBC1 domain family member 15/17)
- TBC1D16 (TBC1 domain family member 16)
- Tbc1d22 (TBC1 domain family member 22)
- TBC1D23 (TBC1 domain family member 23)
- TBC1D5 (TBC1 domain family member 5)
- TBC1d7 (TBC1 domain family member 7)
- Tbc1d8-9 (TBC1 domain family member 8/9)
- wkd (whacked)

Gene list: regulation of hydrolase activity (GO:0051336)
